# DYRK3 (dual specificity tyrosine phosphorylation regulated kinase 3)

Organism: Homo sapiens
Source: KEA3, STRING.bind library
Content: physical partners from STRING

Interacting proteins (6):
CNOT7 CNOT8 SORL1 SUMO2 SUMO3 SUMO4
